microRNA set: cerebellar granule cell differentiation (GO:0021707)
Species: Homo sapiens
Database: miEAA, GO Annotations indirect mature

microRNAs (81):
hsa-miR-1208, hsa-miR-1269a, hsa-miR-1269b, hsa-miR-1272, hsa-miR-1277-5p, hsa-miR-1288-3p, hsa-miR-1323, hsa-miR-148b-3p, hsa-miR-181a-5p, hsa-miR-190a-3p, hsa-miR-193a-3p, hsa-miR-193b-3p, hsa-miR-198, hsa-miR-223-5p, hsa-miR-2681-5p, hsa-miR-297, hsa-miR-30a-5p, hsa-miR-30b-5p, hsa-miR-30c-5p, hsa-miR-30d-5p, hsa-miR-30e-5p, hsa-miR-3185, hsa-miR-3187-3p, hsa-miR-3190-5p, hsa-miR-335-5p,
hsa-miR-3662, hsa-miR-377-3p, hsa-miR-3919, hsa-miR-3924, hsa-miR-3973, hsa-miR-4432, hsa-miR-448, hsa-miR-4501, hsa-miR-4515, hsa-miR-4529-3p, hsa-miR-4529-5p, hsa-miR-466, hsa-miR-4666a-5p, hsa-miR-4740-5p, hsa-miR-4756-3p, hsa-miR-4787-3p, hsa-miR-4789-5p, hsa-miR-489-3p, hsa-miR-497-3p, hsa-miR-5007-3p, hsa-miR-5009-5p, hsa-miR-5011-5p, hsa-miR-520g-3p, hsa-miR-520h, hsa-miR-539-5p,
hsa-miR-548aa, hsa-miR-548ap-3p, hsa-miR-548m, hsa-miR-548o-3p, hsa-miR-548t-3p, hsa-miR-548u, hsa-miR-550b-2-5p, hsa-miR-551b-5p, hsa-miR-5589-3p, hsa-miR-567, hsa-miR-5680, hsa-miR-5695, hsa-miR-574-5p, hsa-miR-581, hsa-miR-6505-5p, hsa-miR-6507-3p, hsa-miR-653-3p, hsa-miR-670-5p, hsa-miR-675-3p, hsa-miR-6847-3p, hsa-miR-6867-5p, hsa-miR-7153-3p, hsa-miR-7156-3p, hsa-miR-7161-5p, hsa-miR-7844-5p,
hsa-miR-8058, hsa-miR-8070, hsa-miR-8084, hsa-miR-877-5p, hsa-miR-888-5p, hsa-miR-92a-1-5p
